# MSaaaappa

Organism: Caenorhabditis elegans
Source: WormBase anatomy annotations

embryonic cell

Genes expressed here (2):
- egl-18 (Putative transcription factor egl-18): WBPaper00004833
- elt-6 (Transcription factor elt-6): WBPaper00004833

Identifier: WBbt:0005918
Parent terms: is a apoptotic cell; is a embryonic cell
